# GOCC_CUL2_RING_UBIQUITIN_LIGASE_COMPLEX

Organism: Mus musculus
Source: MSigDB 2026.2.Mm, GO cellular component

Cul2-RING ubiquitin ligase complex

Members (66):
Zswim5, Pramel30, Oog1, Asb4, Pramel31, Glmn, Fem1b, Lrr1, Pramel11, Pramel21, Pramel43, Pramel32, Pramel46, Pramel18, Pramel53, Pramel33, Oog2, Pramel19, Pramel41, Rbx1, Pramel1, Oog3, Commd1, Elob, Pramel47,
Zswim4, Pramel12, Zer1, Fem1al, Cul2, Eloc, Klhdc10, Arih1, Pramel22, Pramel23, Fem1c, Pramel38, Appbp2, Pramel13, Zyg11b, Pramel28, Pramel45, Pramel20, Zswim8, Fem1a, Elobl, Pramel42, Pramel14, Pramel51, Zyg11a,
Vhl, Pramel24, Klhdc3, Pramel40, Lrrc75a, Klhdc2, Pramel5, Pramel26, Pramel35, Pramel25, Pramel16, Pramel29, Pramel7, Pramel15, Zswim6, Pramel44

Exact source: GO:0031462
